Organism: Homo sapiens
Source: Probes & Drugs

Targets (4):
- NFE2L2 (NFE2 like bZIP transcription factor 2): activator
- PLCXD3 (phosphatidylinositol specific phospholipase C X domain containing 3): inhibitor
- KEAP1 (kelch like ECH associated protein 1): modulator
- ST3GAL5 (ST3 beta-galactoside alpha-2,3-sialyltransferase 5): inducer

Compound: carbocisteine
